Organism: Homo sapiens
Source: Harmonizome dataset HPO Gene-Disease Associations
Set type: phenotype
Association: gene-phenotype associations by mapping disease genes to disease phenotypes
Measurement: association by data aggregation

Genes (86):
ABCA4 ABCC8 AGPAT2 ALMS1 ARL2BP ARL6 BEST1 BSCL2 CA4 CAV1 CAVIN1 CDHR1 CERKL CFAP418 CLRN1 CNGA1 CNGB1 CRB1 CRX DHDDS DIS3L2 EYS FAM161A FOS FSCN2
GCK GLUD1 GUCA1B HADH IDH3B IMPDH1 IMPG2 INSR KCNJ11 KIZ KLHL7 LMNA LRAT MAK MERTK MPI NDN NEK2 NR2E3 NRL OFD1 PCARE PDE6A PDE6B PDE6G
PPARG PPP1R3A PRCD PROM1 PRPF3 PRPF31 PRPF4 PRPF6 PRPF8 PRPH2 RBP3 RDH12 RGR RHO RLBP1 ROM1 RP1 RP2 RP9 RPE65 RPGR SAG SEMA4A SLC16A1 SLC7A14
SNRNP200 SNRPN SPATA7 TOPORS TRMT10A TTC8 TUB TULP1 USH2A ZMPSTE24 ZNF513

Gene list: hyperinsulinemia
Link: http://compbio.charite.de/hpoweb/showterm?id=HP:0000842
